Compounds and their targets, DrugCentral
Organism: Mycobacterium tuberculosis (strain ATCC 25618 / H37Rv)

acetazolamide: Beta-carbonic anhydrase 1 (mtcA1; pKi 6.6; enzyme)
acetazolamide: Carbonic anhydrase 2 (mtcA2; pKi 8.05; enzyme)
acetazolamide: Probable transmembrane carbonic anhydrase (Carbonate dehydratase) (Carbonic dehydratase); Transmembrane carbonic anhydrase (P96878; pKi 7.92; enzyme)
acyclovir: Purine nucleoside phosphorylase (punA; pKd 4.9; enzyme)
bedaquiline: ATP synthase (atpE|atpD|atpA|atpG|atpC|atpFH|atpF|atpB; inhibitor; mechanism of action; enzyme)
bortezomib: Beta-carbonic anhydrase 1 (mtcA1; pKi 5.14; enzyme)
bosutinib: Serine/threonine-protein kinase PknB (pknB; pKd 5.26; kinase)
brinzolamide: Beta-carbonic anhydrase 1 (mtcA1; pKi 6.08; enzyme)
brinzolamide: Carbonic anhydrase 2 (mtcA2; pKi 6.9; enzyme)
brinzolamide: Probable transmembrane carbonic anhydrase (Carbonate dehydratase) (Carbonic dehydratase); Transmembrane carbonic anhydrase (P96878; pKi 6.7; enzyme)
broxuridine: Thymidylate kinase (tmk; pKi 5.3; kinase)
celecoxib: Beta-carbonic anhydrase 1 (mtcA1; pKi 4.99; enzyme)
celecoxib: Carbonic anhydrase 2 (mtcA2; pKi 6.15; enzyme)
celecoxib: Probable transmembrane carbonic anhydrase (Carbonate dehydratase) (Carbonic dehydratase); Transmembrane carbonic anhydrase (P96878; pKi 5.11; enzyme)
ciprofloxacin: DNA gyrase subunit A (gyrA; pIC50 6.2; enzyme)
clotrimazole: Lanosterol 14-alpha demethylase (cyp51; pKd 6.7; enzyme)
clotrimazole: Mycocyclosin synthase (cyp121; pKd 7.14; enzyme)
clotrimazole: Putative cytochrome P450 130 (cyp130; pKd 4.88; enzyme)
cycloserine: Alanine racemase (alr; inhibitor; mechanism of action; enzyme)
cycloserine: D-alanine--D-alanine ligase (ddl; inhibitor; mechanism of action; enzyme)
dichlorphenamide: Beta-carbonic anhydrase 1 (mtcA1; pKi 6.06; enzyme)
dichlorphenamide: Carbonic anhydrase 2 (mtcA2; pKi 5.7; enzyme)
dicoumarol: ATP phosphoribosyltransferase (hisG; pKi 4.22; enzyme)
disulfiram: Bifunctional protein GlmU (glmU; pIC50 4.07; enzyme)
dorzolamide: Beta-carbonic anhydrase 1 (mtcA1; pKi 6.13; enzyme)
dorzolamide: Carbonic anhydrase 2 (mtcA2; pKi 7; enzyme)
dorzolamide: Probable transmembrane carbonic anhydrase (Carbonate dehydratase) (Carbonic dehydratase); Transmembrane carbonic anhydrase (P96878; pKi 6.86; enzyme)
doxorubicin: UDP-galactopyranose mutase (glf; pAC50 4.49; enzyme)
econazole: Lanosterol 14-alpha demethylase (cyp51; pKd 6.7; enzyme)
econazole: Mycocyclosin synthase (cyp121; pKd 7.14; enzyme)
estriol: Lanosterol 14-alpha demethylase (cyp51; pKd 4; enzyme)
estriol succinate: Lanosterol 14-alpha demethylase (cyp51; pKd 4; enzyme)
ethambutol: Probable arabinosyltransferase A (embA; inhibitor; mechanism of action; enzyme)
ethambutol: Probable arabinosyltransferase C (embC; enzyme)
ethionamide: Enoyl-[acyl-carrier-protein] reductase [NADH] (inhA; inhibitor; mechanism of action; enzyme)
ethoxzolamide: Beta-carbonic anhydrase 1 (mtcA1; pKi 5.99; enzyme)
ethoxzolamide: Carbonic anhydrase 2 (mtcA2; pKi 7.57; enzyme)
fedratinib: Serine/threonine-protein kinase PknB (pknB; pKd 7; kinase)
fluconazole: Lanosterol 14-alpha demethylase (cyp51; pKd 6.7; enzyme)
fluconazole: Mycocyclosin synthase (cyp121; pKd 5.22; enzyme)
